Organism: Mus musculus
Source: miEAA, GO Annotations indirect mature

microRNAs (1):
- mmu-miR-501-3p

microRNA set: carbamoyl-phosphate synthase (glutamine-hydrolyzing) activity (GO:0004088)
